microRNA set: GGAGAAG
Species: Gallus gallus
Database: miEAA, miRBase Seed family mature

microRNAs (2):
gga-miR-6619-5p gga-miR-6573-5p
